Organism: Homo sapiens
Source: Enrichr library Rummagene signatures
Set type: gene sets mined from supplementary tables of open-access papers
Resource: https://rummagene.com/

Labelled down (22):
PLA2G4A, ELOVL2, ACOT6, IRS1, MGLL, PDK4, PTGES, CPT1A, PPARGC1A, PRKAG2, PTGR2, HSD17B12, ACSM2A, ABHD3, LIPH, PRKAB2, ACSM2B, SGPL1, C3, ACOT4, PRKAA2, PRKAR2B

Gene list: PMC10189134-Table 5.xlsx-DEG DOWN Fatty Acid Metabolic P-Gene Name
Study: PMC10189134
